Organism: Gallus gallus
Source: Gene Ontology annotations
Aspect: biological process
Further genes annotated only to more specific terms: 908
Evidence codes: IBA biological aspect of ancestor; IEA electronic annotation; ISS sequence or structural similarity; TAS traceable author statement

Genes annotated directly (2):
- TBX5 (T-box 5): involved in, ISS
- TGFB2 (transforming growth factor beta 2): involved in, TAS PMID:16870219; IEA

Genes annotated directly: involved in, IEA (77):
- FOXE3 (forkhead box E3)
- ANXA7 (annexin A7)
- INHBB (inhibin beta B subunit)
- NTRK3 (neurotrophic receptor tyrosine kinase 3)
- GDF3 (growth differentiation factor 3)
- WNT7A (Wnt family member 7A)
- SLIT3 (slit guidance ligand 3)
- ALX4 (ALX homeobox 4)
- FOXE1 (forkhead box E1 (thyroid transcription factor 2))
- MAPK3 (mitogen-activated protein kinase 3)
- ANXA10 (annexin A10)
- WNT3 (Wnt family member 3)
- ASCL4 (achaete-scute family bHLH transcription factor 4)
- NEK8 (NIMA related kinase 8)
- FGFR1 (fibroblast growth factor receptor 1)
- EIF2B4 (eukaryotic translation initiation factor 2B subunit delta)
- NKX2-4 (NK2 homeobox 4)
- INHBA (inhibin beta A subunit)
- TIGD5 (tigger transposable element derived 5)
- WNT10A (Wnt family member 10A)
- LOXL3 (lysyl oxidase like 3)
- SCN5A (sodium voltage-gated channel alpha subunit 5)
- A0A8V0ZCX9
- ANXA8L1 (annexin A8-like 1)
- EREG (epiregulin)
- GDF6 (growth differentiation factor 6)
- WNT7B (Wnt family member 7B)
- GDF11 (growth differentiation factor 11)
- ANXA11 (annexin A11)
- MKKS (MKKS centrosomal shuttling protein)
- CSF1R (colony stimulating factor 1 receptor)
- LEFTY1 (left-right determination factor 1)
- BMP10 (bone morphogenetic protein 10)
- GSC (goosecoid homeobox)
- WNT2 (Wnt family member 2)
- ADGRV1 (adhesion G protein-coupled receptor V1)
- TGFB1 (transforming growth factor beta 1)
- CER1 (cerberus 1, DAN family BMP antagonist)
- LRP5 (LDL receptor related protein 5)
- NODAL (nodal growth differentiation factor)
- BMP5 (bone morphogenetic protein 5)
- DLL4 (delta like canonical Notch ligand 4)
- GDNF (glial cell derived neurotrophic factor)
- HNF1B (HNF1 homeobox B)
- ANXA1 (annexin A1)
- BMP8A (bone morphogenetic protein 8a)
- WNT2B (Wnt family member 2B)
- BMP2 (bone morphogenetic protein 2)
- ST14 (suppression of tumorigenicity 14)
- HESC (hes family bHLH transcription factor 5C)
- EIF2B2 (eukaryotic translation initiation factor 2B subunit beta)
- ANXA2 (annexin A2)
- ANXA13 (annexin A13)
- ADMP (anti-dorsalizing morphogenetic protein)
- FGFR3 (fibroblast growth factor receptor 3)
- WDR11 (WD repeat domain 11)
- LOC112532694 (bone morphogenetic protein 7-like)
- HGF (hepatocyte growth factor)
- RBPJ (recombination signal binding protein for immunoglobulin kappa J region)
- A0A8V0XTP1
- MSTN (myostatin)
- NKX2-1 (NK2 homeobox 1)
- WNT3A (Wnt family member 3A)
- FRAS1 (Fraser extracellular matrix complex subunit 1)
- BMP6 (bone morphogenetic protein 6)
- NUP133 (nucleoporin 133)
- TRAF3IP1 (ubiquitin specific peptidase 40)
- GDF2 (growth differentiation factor 2)
- TBC1D23 (TBC1 domain family member 23)
- HES5B (hes family bHLH transcription factor 5B)
- UBE3A (ubiquitin protein ligase E3A)
- FGFR2 (fibroblast growth factor receptor 2)
- ANXA6 (annexin A6)
- FZD3 (frizzled class receptor 3)
- TGFBR2 (transforming growth factor beta receptor 2)
- AGRN (agrin)
- GDF5 (growth differentiation factor 5)

Genes annotated directly: involved in, IBA (10):
- TLX1 (T-cell leukemia homeobox 1)
- RAI2 (retinoic acid induced 2)
- TLX3 (T cell leukemia homeobox 3)
- NRG2 (neuregulin 2)
- SOBP (sine oculis binding protein homolog)
- TLX2 (T cell leukemia homeobox 2)
- NRG3 (neuregulin 3)
- FMR1 (Fragile X messenger ribonucleoprotein 1)
- FXR1 (FMR1 autosomal homolog 1)
- GH (growth hormone)

GO term: animal organ development
Development of a tissue or tissues that work together to perform a specific function or functions. Development pertains to the process whose specific outcome is the progression of a structure over time, from its formation to the mature structure. Organs are commonly observed as visibly distinct structures, but may also exist as loosely associated clusters of cells that work together to perform a specific function or functions.
Identifier: GO:0048513
Synonyms: development of an organ; organogenesis
Parent terms: is a animal gross anatomical part developmental process
Child terms with annotated genes: kidney development (112); brain development (219); sensory organ development (215); heart development (215); muscle organ development (75); gonad development (54); animal organ morphogenesis (305); respiratory tube development (31); lung development (30); pancreas development (29); animal organ regeneration (2); biomineral tissue development (27); skin development (64); maintenance of animal organ identity (5); hematopoietic or lymphoid organ development (24); embryonic organ development (144); gland development (58); animal organ maturation (5); genitalia development (7); cartilage development (58); uterus development (1); bone development (60); trachea development (2); mesenchyme development (97); adipose tissue development (11); ureter development (6)
